Transcription factor: EN1 (engrailed homeobox 1)
Species: Homo sapiens
Database: DoRothEA, low-confidence levels D and E
Confidence scale: A (highest, curated) to E (lowest, predicted from motifs or co-expression)

Confidence E, negative mode of regulation (1):
- UTRN (utrophin)

Confidence E, positive mode of regulation (474):
OSCP1, KLHL30, CDHR1, PIK3C2A, HEPACAM, KATNAL2, VTI1A, VMA22, ZNF517, PLAAT3, ABCC11, KRT80, GRAP2, PPDPFL, APP, PNPO, GRK6, VWA3A, SPATA31D1, PRPF8, MIGA2, OR10H3, FCAMR, DCAF11, RAB3GAP1,
SOX3, PFDN4, CNGB3, KIF5B, ALLC, CLLU1, VCX3B, GOLT1B, TOX2, KLF14, RPS6KB1, ISCA1, RMDN2, WDR35, LINC02914, GSK3B, EMX2, HOXA6, STAT1, PIAS4, ABCA7, NRG1, PIK3C3, SLC35F4, KDM4C,
MYSM1, NKAPD1, NFXL1, TPD52, NUDT7, CHRNB1, HOXD9, PLAA, MFAP3L, AFG2B, SOSTDC1, KCNA1, SLC18A1, ARHGEF18, STK35, PDZD2, ADAM30, DTD1, NFATC4, IRX2-DT, MLLT3, OVCH2, TTC3, SYT14, AQP9,
DPP8, C1orf122, SEC14L1, COQ10B, MGRN1, TRDMT1, TESK2, GNG8, KRTAP8-1, COL28A1, ETFA, ANKLE2, MARCKS, B9D2, PSORS1C2, ARL4A, TMEM256, NAV1, ZNF655, CCT8, APBA2, CEP76, STIM2, ATP6V0A1, BCAT1,
NANOGNB, CPEB4, SLC7A7, ADH1B, H2AC8, FZD2, OR2L8, SYNE1, GCDH, APIP, MT4, RERG, ATP9B, MYBPC1, HOXC6, SCN8A, SLC38A1, HOXD4, SLC17A1, LMBRD2, PRPS1L1, HOXC13, ARID4B, TLR4, KIF6,
HOXC8, EOMES, AADACL2, PDE4C, VWC2, LDAH, RNF133, NUCB2, LMO2, ASB8, ACSF3, OR10H4, PSMB1, NCAPD2, HFE, LIMK2, SIX1, AKT2, TRIM31, CLSTN3, SPACA7, SELENOO, CFAP65, CNTNAP5, TECTA,
VPS8, CLEC2A, VPS13A, TUBGCP4, LRCH4, GAS7, OR2H1, MAGEF1, PNRC1, HMX3, SLFN12L, CALM1, MYL11, OR13A1, RTBDN, DICER1, NEU1, RICTOR, DIRAS3, UTY, CYLC1, YWHAQ, FAT4, C18orf32, GOLGA8R,
DCP1A, GARIN5B, STIL, PICALM, ARFGEF3, STS, LGALS1, DEXI, DTHD1, HERC4, OR52A5, GPR143, IFI6, LAPTM4A, CLK3, TSGA13, TMEM91, CYB5B, AMBRA1, COL10A1, USP1, MYOG, CAPS2, HSD3B7, CHRD,
TBC1D4, USP9Y, ARMCX1, PRKG1, CSN3, OR2J3, MEOX1, SGMS2, L3MBTL4, GABRG1, SLC5A12, PTH2, AOAH, SLC25A19, DNAH6, YIF1B, SCN4B, CNGA3, ARHGAP24, HOXA10, GH2, KRTAP4-7, DMD, METTL17, MRPL51,
NAGPA, PRSS3, PARP2, VGLL4, C1orf216, MLLT6, CLASP1, COLQ, DELE1, C6orf62, MED8, NPM2, CA14, ALDH1B1, MAGEB1, CLDN2, MAP3K8, CMA1, LCE3D, CSN1S1, KRT23, RPS27A, MPPED2, TMPRSS15, IFT172,
C11orf58, GDI2, HSPBAP1, AKAP9, LCA5L, PIP5K1B, REG1B, PRAC1, MAPK8, CRISPLD1, UPF1, MYH9, IFNA16, TNNC2, MDGA1, CEP350, ZNF556, FOXD1, SSX3, PSME3, PRP4K, PRDM10, CHD1, ATP6V0A4, CEMP1,
LRRC2, ADD1, OR2L5, RFTN1, OR2J2, SPZ1, GAB1, RIMS1, TBC1D20, PEPD, FOXP2, TP53BP1, ZMYND11, OSR2, PANK1, SZT2, PTH, HLA-DQA2, HOXC10, INHBA, LARP1, ESRRB, EIF4G3, CALCOCO1, ALDH1A2,
HMGA1, UBR3, ZNF493, TMEM161A, H2BC5, H3C8, ILF3, SSX4B, DAND5, CRYL1, LCE1D, LMX1B, APOL6, AVP, LRRC23, SIX6, OR2L2, STON2, NMRK1, GIP, HIVEP3, DSG1, HDHD2, AGPAT4, CD248,
ZNF337, VPS54, SLC17A6, GJD4, CYP3A43, TNRC6C, BRINP2, CSNK1G1, MSL1, HMMR, TMEM69, MYH3, ANKRD28, GRAMD1C, RNF150, GABRA4, SLC35D1, DLX6, FAM186A, OR52W1, CDK8, GUF1, LRRC4B, FRMD4A, UMOD,
ZNF382, RANBP9, SLC24A5, SCIMP, SUCLG2, UHMK1, ABTB3, UGT2B17, OR2L3, TCP1, TRAF3IP2, VPS39, SLC17A2, FBXL7, UGT2B15, SLN, REX1BD, MYCBP2, STAMBP, SPMIP9, PRAC2, LONRF1, ZNF280D, NKAIN4, ARHGAP18,
NXT2, DNTTIP2, SPHK1, STAT2, POPDC3, RYR1, SHCBP1, ENAM, GPBP1, NRL, EBP, TLE3, SERPINI2, HSPA9, DHX35, COPA, TAL1, SEC31A, HMGN1, ZNF713, SRI, MSH6, ELMO1, C17orf78, RSAD2,
DPP6, KL, HTRA4, NCAPG2, ZNF718, ARL16, SLC7A8, GSTK1, GNGT1, ZNF644, VCX3A, OR13C4, ACSL1, FABP3, HOXC11, BLOC1S5, ELP1, PDE4D, OR9Q2, DHRS7C, PDHA2, SMTNL2, WDR25, MS4A6E, SND1,
RECQL, SPTLC2, WNT11, HIPK3, CATIP, HOXC9, PCDH15, INSC, MAGEE1, OR13C3, CREBRF, GOLGA8O, CXCL14, GOLM1, FHOD3, CEMIP2, FRMPD3, MAP1S, PTPN13, PIWIL2, SAMHD1, IRX2, KRT25, TGM3, CASQ2,
ZIC5, KCNJ13, PRG4, MALT1, MCM9, BLTP1, ANAPC4, C1QL1, BCAS3, TNNC1, DPP4, H3C13, CDSN, AGAP4, LTBP1, DKK2, TBC1D10A, BET1, OTOR, EML6, FAS, FBXO25, FAM174C, MRRF
